# eye (part 4 of 6)

Organism: Danio rerio
Source: ZFIN single-gene phenotypes, by affected structure or process
Aspect: zebrafish anatomy
Further genes annotated only to more specific terms: 589

Cavitated compound organ that consists of the neural retina, lens, cornea and iris and is the sensory apparatus of the visual system.

Genes whose perturbation gives this phenotype, continued:
- nmd3: (decreased size) nmd3<hi2570Tg> ZDB-PUB-060503-2
- nme2b.1: (decreased size) WT + MO2-nme2b.1 ZDB-PUB-091023-23
- nme5: (decreased size) AB + MO1-nme5 ZDB-PUB-200403-112
- noc2l: (decreased size) noc2l<hi3773Tg/hi3773Tg> ZDB-PUB-040708-1; (decreased size) noc2l<hi3773Tg> ZDB-PUB-060503-2
- noc3l: (decreased size) noc3l<hi3783Tg> ZDB-PUB-060503-2; (decreased size) noc3l<hi1019Tg> ZDB-PUB-060503-2; (decreased size) noc3l<hi1019Tg/hi1019Tg> ZDB-PUB-040708-1
- nol10: (decreased size) nol10<hi2806Tg/hi2806Tg> ZDB-PUB-040708-1; (decreased size) nol10<hi2806Tg> ZDB-PUB-060503-2
- nolc1: (decreased size) WT + MO1-nolc1 + MO2-nolc1 ZDB-PUB-120202-16; (decreased size) nolc1<hi4050Tg> ZDB-PUB-060503-2
- nom1: (decreased size) nom1<zf591/zf591> ZDB-PUB-140627-4
- nono: (decreased size) WT + MO1-nono ZDB-PUB-151109-1
- nop10: (decreased size) nop10<hi2578Tg/hi2578Tg> ZDB-PUB-110920-38; (decreased size) nop10<hi2578Tg/hi2578Tg> ZDB-PUB-040708-1; (decreased size) nop10<hi2578Tg> ZDB-PUB-060503-2
- nop14 (NOP14 nucleolar protein homolog (yeast)): (decreased size) nop14<hi63Tg/hi63Tg> ZDB-PUB-991102-1; (decreased size) nop14<hi63Tg/hi63Tg> ZDB-PUB-040708-1
- nop56: (decreased area) nop56<sa12582/sa12582> ZDB-PUB-220827-10; (decreased size) nop56<hi3101Tg/hi3101Tg> ZDB-PUB-040708-1; (apoptotic process increased process quality) nop56<sa12582/sa12582> ZDB-PUB-220827-10; 2 more
- nop58: (decreased size) nop58<hi3118Tg/hi3118Tg> ZDB-PUB-040708-1; (decreased size) nop58<hi3118Tg> ZDB-PUB-060503-2; (morphology) AB/TU + CRISPR1-nop58 + CRISPR2-nop58 ZDB-PUB-210625-3; 1 more
- notch1b (notch receptor 1b): (decreased size) WT + CRISPR10-notch1b + CRISPR9-notch1b ZDB-PUB-250109-171
- npc1: (morphology) WT + MO1-npc1 ZDB-PUB-121005-16
- npnta: (vascular plexus absent) lri500Tg + MO2-npnta ZDB-PUB-211101-3
- nr1d1: (increased amount) nr1d1<sus010/sus010> ZDB-PUB-160514-12
- nr1h3: (decreased size) WT + MO1-nr1h3 + MO4-tp53 ZDB-PUB-131205-6; (decreased size) WT + MO1-nr1h3 ZDB-PUB-131205-6
- nr2f1a: (apoptotic process increased frequency) nr2f1a<sud21/sud21> ZDB-PUB-240124-11; (decreased amount) nr2f1a<sud21/sud21> ZDB-PUB-240124-11; (decreased size) nr2f1a<sud21/sud21> ZDB-PUB-240124-11
- nr2f1b (nuclear receptor subfamily 2, group F, member 1b): (decreased amount) nr2f1b<sud22/sud22> ZDB-PUB-240124-11; (decreased size) nr2f1b<sud22/sud22> ZDB-PUB-240124-11; (apoptotic process increased frequency) nr2f1b<sud22/sud22> ZDB-PUB-240124-11; 1 more
- nr2f2: (decreased size) nr2f2<sud23/sud23> ZDB-PUB-240124-11; (apoptotic process increased frequency) nr2f2<sud23/sud23> ZDB-PUB-240124-11
- nr3c1: (decreased size) WT + MO3-nr3c1 ZDB-PUB-110317-12; (decreased size) WT + MO2-nr3c1 ZDB-PUB-110317-12
- nrf1: (decreased size) nrf1<hi399Tg> ZDB-PUB-990105-7; (quality) nrf1<hi399Tg> ZDB-PUB-060503-2; (decreased size) nrf1<hi399Tg/hi399Tg> ZDB-PUB-040708-1
- nrl: (increased amount) nrl<hzu16/hzu16> ZDB-PUB-220305-14; (decreased amount) nrl<hzu16/hzu16> ZDB-PUB-220305-14
- nsfb: (decreased size) nsfb<au18/au18> (AB) ZDB-PUB-151201-3; (melanocyte absent) nsfb<au18/au18> ZDB-PUB-121130-16; (melanocyte absent) nsfb<au13/au13> ZDB-PUB-121130-16
- ntn1a: (decreased size) ntn1a<nni1/nni1> ZDB-PUB-190605-12; (decreased amount) AB + MO5-ntn1a ZDB-PUB-190209-12; (decreased size) WT + MO5-ntn1a ZDB-PUB-190605-12
- nucleolin: (decreased size) ncl<hi2078Tg> ZDB-PUB-060503-2; (decreased size) ncl<hi2078Tg/hi2078Tg> ZDB-PUB-040708-1
- nup107: (decreased size) nup107<tsu068Gt/tsu068Gt> ZDB-PUB-140513-356; (decreased size) nup107<tsu068Gt/tsu068Gt> (AB) ZDB-PUB-120927-15; (decreased size) AB + MO1-nup107 ZDB-PUB-120927-15
- nup205: (decreased size) nup205<hi2352Tg> ZDB-PUB-060503-2; (decreased size) nup205<hi2720Tg> ZDB-PUB-060503-2; (decreased size) nup205<hi557Tg/hi557Tg> ZDB-PUB-040708-1; 2 more
- nup62l: (increased amount) nup62l<zf3224/zf3224> (AB) ZDB-PUB-190908-1; (apoptotic process increased process quality) nup62l<zf3224/zf3224> (AB) ZDB-PUB-190908-1
- nup88: (decreased size) nup88<sa2206/sa2206> (AB) ZDB-PUB-181215-9; (apoptotic process increased occurrence) nup88<sa2206/sa2206> (AB) ZDB-PUB-181215-9; (decreased size) nup88<sa2206/sa2206> (TL) ZDB-PUB-120207-1
- nup93: (decreased size) nup93<hi4Tg/hi4Tg> ZDB-PUB-040708-1; (protruding) nup93<hi4Tg/hi4Tg> ZDB-PUB-970207-3; (quality) nup93<hi1515Tg> ZDB-PUB-060503-2; 7 more
- obscnb (obscurin, cytoskeletal calmodulin and titin-interacting RhoGEF b): (decreased size) WT + MO3-obscnb + MO4-obscnb ZDB-PUB-091204-19; (hypoplastic) WT + MO3-obscnb + MO4-obscnb ZDB-PUB-091204-19
- ocrl: (decreased pigmentation) ocrl<umc5Tg/umc5Tg> ZDB-PUB-120111-6; (decreased size) ocrl<umc5Tg/umc5Tg> ZDB-PUB-120111-6; (decreased size) AB/TU + MO4-ocrl ZDB-PUB-120503-10; 5 more
- odc1: (decreased size) odc1<hi1841bTg> ZDB-PUB-060503-2; (decreased size) odc1<hi1841bTg/hi1841bTg> ZDB-PUB-040708-1
- ogg1: (apoptotic) WT + MO1-ogg1 ZDB-PUB-131029-13
- ogt.1: (decreased size) WT + MO1-ogt.1 ZDB-PUB-090424-24
- ogt.2: (decreased size) WT + MO1-ogt.2 ZDB-PUB-090424-24
- oip5-as1: (decreased size) oip5-as1<a172/a172> + MO3-oip5-as1 (AB/TL) ZDB-PUB-190109-13; (decreased size) AB/TL + MO1-oip5-as1 ZDB-PUB-190109-13; (decreased size) WT + MO1-oip5-as1 ZDB-PUB-120109-1; 3 more
- olfm1a: (discolored) WT + MO1-olfm1a ZDB-PUB-080801-19; (decreased size) WT + MO1-olfm1a ZDB-PUB-080801-19
- olfm2a: (decreased size) WT + MO2-olfm2a ZDB-PUB-071129-2
- oma1: (decreased diameter) AB + MO1-oma1 ZDB-PUB-150916-18; (decreased size) AB + MO1-oma1 ZDB-PUB-150916-18
- onecut1: (decreased size) WT + MO2-onecut1 ZDB-PUB-041004-5; (decreased size) WT + MO1-onecut1 ZDB-PUB-041004-5
- opa1 (OPA1 mitochondrial dynamin like GTPase): (edematous) AB + MO1-opa1 ZDB-PUB-130408-11; (decreased size) AB + MO1-opa1 ZDB-PUB-130408-11; (edematous) AB + MO2-opa1 ZDB-PUB-130408-11
- opn1sw2: (increased amount) opn1sw2<zf3924/zf3924> (AB) ZDB-PUB-231204-9; (decreased amount) opn1sw2<zf3924/zf3924> (AB) ZDB-PUB-231204-9
- oprm1: (apoptotic) WT + MO1-oprm1 ZDB-PUB-130201-17
- optn: (decreased area) optn<sa143/sa143> ZDB-PUB-141021-3
- orc1 (origin recognition complex, subunit 1): (decreased size) WT + MO1-orc1 ZDB-PUB-190131-3; (decreased size) AB + MO1-orc1 ZDB-PUB-110317-7; (decreased size) AB + MO2-orc1 + MO3-orc1 ZDB-PUB-110317-7
- orc4: (decreased size) WT + MO1-orc4 ZDB-PUB-190131-3
- orc6: (decreased size) WT + MO1-orc6 ZDB-PUB-190131-3
- osbpl7: (decreased amount) lri500Tg + MO2-osbpl7 ZDB-PUB-240704-15; (decreased amount) lri500Tg + MO1-osbpl7 ZDB-PUB-240704-15
- oscp1a: (decreased size) AB/TL + MO1-oscp1a ZDB-PUB-190517-5
- otpb (orthopedia homeobox b): (decreased size) WT + MO2-otpb ZDB-PUB-080324-2
- otx1: (decreased size) otx1<tud37Gt/tud37Gt> (AB/TL) ZDB-PUB-131219-1; (morphology) otx1<tud37Gt/tud37Gt> (AB) ZDB-PUB-150618-1
- otx2b: (decreased amount) otx2b<hu3625/hu3625> (AB) ZDB-PUB-200422-89; (apoptotic process increased occurrence) otx2b<hu3625/hu3625> (AB) ZDB-PUB-200422-89; (cell population proliferation decreased occurrence) otx2b<hu3625/hu3625> (AB) ZDB-PUB-200422-89; 2 more
- oui: (decreased size) oui<s312> ZDB-PUB-060503-2
- p4htmb: (decreased size) WT + MO3-p4htmb ZDB-PUB-101027-9; (decreased size) WT + MO1-p4htmb ZDB-PUB-101027-9
- pabpc1a: (decreased size) pabpc1a<hi3202bTg/hi3202bTg> ZDB-PUB-040708-1; (decreased size) pabpc1a<hi3202bTg> ZDB-PUB-060503-2
- pacsin1b (protein kinase C and casein kinase substrate in neurons 1b): (decreased size) AB + MO2-pacsin1b ZDB-PUB-121206-35; (decreased size) AB + MO3-pacsin1b ZDB-PUB-121206-35
- paf1: (decreased size) paf1<hi3789Tg> ZDB-PUB-060503-2
- pafah1b1a: (decreased size) WT + MO1-pafah1b1a ZDB-PUB-090807-21; (decreased size) WT + MO2-pafah1b1a ZDB-PUB-090807-21
- pafah1b1b: (decreased size) WT + MO1-pafah1b1b ZDB-PUB-090807-21
- paics: (quality) paics<hi2688Tg> ZDB-PUB-060503-2; (decreased size) paics<hi2688Tg/hi2688Tg> ZDB-PUB-090706-19; (pigmented) paics<hi2688Tg/hi2688Tg> ZDB-PUB-040708-1; 1 more
- pak1: (decreased size) WT + MO1-pak1 ZDB-PUB-090629-31
- pak4: (decreased size) EKW + MO3-pak4 + MO4-pak4 + MO5-pak4 ZDB-PUB-121012-22
- pals1a: (proliferative region mislocalised) pals1a<rw464/rw464>; rw021Tg/rw021Tg ZDB-PUB-100408-18; (proliferative region mislocalised) pals1a<rw464/rw464> ZDB-PUB-100408-18; (proliferative region increased size) pals1a<rw464/rw464> ZDB-PUB-100408-18; 2 more
- pam: (decreased size) pam<mbg5/mbg5> ZDB-PUB-180316-2
- pank2 (pantothenate kinase 2): (decreased size) AB + MO1-pank2 ZDB-PUB-151019-5
- pard3ab: (fused with eye) AB + MO1-pard3ab ZDB-PUB-040325-1; (malformed) WT + MO1-pard3ab ZDB-PUB-070330-43; (decreased distance eye) AB + MO1-pard3ab ZDB-PUB-040325-1
- pax10: (decreased size) WT + MO1-pax10 ZDB-PUB-130211-2
- pax2a: (anatomical region decreased amount) pax2a<tu29a/tu29a> ZDB-PUB-200625-2; (apoptotic process increased occurrence) pax2a<tu29a/tu29a> ZDB-PUB-110628-37; (decreased size) pax2a<tu29a/tu29a> ZDB-PUB-080924-6
- pax6a (paired box 6a): (decreased amount) upo16Tg + MO2-pax6a (TL) ZDB-PUB-120327-14; (decreased size) pax6a<ka709/ka709> ZDB-PUB-200620-15; (decreased size) AB/TL + MO2-pax6a ZDB-PUB-120327-14
- pax6b: (decreased amount) upo16Tg + MO2-pax6b (TL) ZDB-PUB-120327-14; (decreased size) WT + MO2-pax6b ZDB-PUB-080306-6; (decreased size) pax6b<sa86/sa86> ZDB-PUB-100302-2; 4 more
- pbx4: (decreased size) pbx4<hi933Tg/hi933Tg> ZDB-PUB-040708-1; (decreased size) pbx4<hi933Tg> ZDB-PUB-060503-2; (decreased size) pbx4<hi1126Tg> ZDB-PUB-060503-2; 1 more
- pca: (quality) pca<a2> (AB) ZDB-PUB-060503-2
- pcare1: (decreased size) WT + MO1-pcare1 ZDB-PUB-160401-9; (decreased size) WT + CRISPR1-pcare1 ZDB-PUB-160401-9; (decreased size) WT + MO1-pcare1 ZDB-PUB-100420-42
- pcdh17: (decreased size) WT + MO1-pcdh17 ZDB-PUB-120830-38; (decreased size) WT + MO2-pcdh17 ZDB-PUB-120830-38
- pcgf5a (polycomb group ring finger 5a): (decreased size) WT + MO1-pcgf5a ZDB-PUB-240327-8
- pcna: (decreased size) pcna<kh30/kh30> ZDB-PUB-210815-5; (decreased size) pcna<kh28/kh28> ZDB-PUB-210815-5; (decreased size) pcna<kh31/kh31> ZDB-PUB-210815-5
- pcsk7: (morphology) AB + MO1-pcsk7 ZDB-PUB-131202-1
- pdcd2: (decreased size) WT + MO2-pdcd2 ZDB-PUB-120718-38
- pdcd6ip: (decreased size) TU + MO2-pdcd6ip ZDB-PUB-181220-7; (decreased pigmentation) TU + MO2-pdcd6ip ZDB-PUB-181220-7; (decreased size) TU + MO1-pdcd6ip ZDB-PUB-181220-7; 1 more
- pde6c: (apoptotic) pde6c<w59/w59>; w62Tg ZDB-PUB-100112-21
- pde6d: (decreased size) WT + MO2-pde6d ZDB-PUB-131122-1; (malformed) WT + MO2-pde6d ZDB-PUB-131122-1
- pdgfab: (closure of optic fissure decreased process quality) AB + MO2-pdgfab ZDB-PUB-220118-7; (decreased size) AB + MO2-pdgfab ZDB-PUB-220118-7
- per2: (photoreceptor ribbon synapse morphology) per2<sus002/sus002> ZDB-PUB-180330-4
- pes1: (decreased size) pes<hi2Tg/hi2Tg> ZDB-PUB-040708-1; (decreased size) pes<vu166/+>; pes<hi2Tg/+>; vu12Tg ZDB-PUB-120306-13; (decreased size) pes<hi2Tg> (AB) ZDB-PUB-060503-2; 2 more
- pgap1 (post-GPI attachment to proteins inositol deacylase 1): (fused with eye) WT + MO1-pgap1 ZDB-PUB-120514-16; (decreased size) WT + MO1-pgap1 ZDB-PUB-120514-16
- pgu: (decreased size) pgu<m300/m300> (AB) ZDB-PUB-970210-22; (decreased size) pgu<m286/m286> (AB) ZDB-PUB-970210-22; (decreased size) pgu<m300> (AB) ZDB-PUB-060503-2; 1 more
- phf5a: (necrotic) phf5a<hi1373Tg/hi1373Tg> ZDB-PUB-040708-1; (decreased size) phf5a<hi1373Tg/hi1373Tg> ZDB-PUB-040708-1
- pho: (decreased size) pho<hi43Tg/hi43Tg> ZDB-PUB-040708-1; (decreased size) pho<hi43Tg> ZDB-PUB-060503-2
- phox2a: (displaced) phox2a<m812/m812> ZDB-PUB-990416-2; (displaced) phox2a<m811/m811> ZDB-PUB-990416-2; (displaced) phox2a<m810> ZDB-PUB-990416-2
- pi4kaa: (decreased size) WT + MO1-pi4kaa ZDB-PUB-091120-17
- pi4kb: (edematous) pi4kb<zf3540/zf3540> ZDB-PUB-201229-18; (decreased size) pi4kb<zf3540/zf3540> ZDB-PUB-201229-18; (hemorrhagic) pi4kb<zf3540/zf3540> ZDB-PUB-201229-18; 4 more
- pink1: (decreased size) AB + MO1-pink1 + MO2-pink1 ZDB-PUB-080826-16; (decreased size) WT + MO4-pink1 ZDB-PUB-100211-26; (decreased size) WT + MO1-pink1 ZDB-PUB-100211-26
- pio: (decreased size) pio<tb202/tb202> ZDB-PUB-970210-29; (decreased size) pio<tb202/tb202> ZDB-PUB-970210-16; (decreased size) pio<ts41/ts41> ZDB-PUB-970210-16; 12 more
- pip4k2aa: (malformed) WT + MO2-pip4k2aa ZDB-PUB-130412-2
- pip5k1ca: (decreased size) WT + CRISPR3-pip5k1ca ZDB-PUB-230716-37; (decreased size) WT + CRISPR2-pip5k1ca ZDB-PUB-230716-37; (decreased size) WT + CRISPR1-pip5k1ca ZDB-PUB-230716-37
- pitx2: (decreased amount) pitx2<mw709/mw709> ZDB-PUB-180306-7; (decreased size) pitx2<mw709/mw709> ZDB-PUB-180306-7; (decreased size) pitx2<sny7/sny7> (AB/TU) ZDB-PUB-160615-2; 11 more
- pitx3: (lacks all parts of type lens) WT + MO3-pitx3 ZDB-PUB-110629-33
- pk: (red) pk<two19/two19> ZDB-PUB-130605-17
- pkdccb: (morphology) WT + MO2-pkdccb ZDB-PUB-130416-20; (morphology) WT + MO1-pkdccb ZDB-PUB-130416-20
- pkn2a (protein kinase N2a): (decreased size) WT + MO1-pkn2a ZDB-PUB-151109-1
- pknox1.1: (decreased size) WT + MO1-pknox1.1 ZDB-PUB-040109-2
- pkt: (decreased size) pkt<m288/m288> (AB) ZDB-PUB-970210-22; (decreased size) pkt<m288> (AB) ZDB-PUB-060503-2
- plcd1a: (decreased amount) plcd1a<zju109Tg> ZDB-PUB-170906-6
- plcg1: (decreased size) plcg1<hi2335Tg> ZDB-PUB-060503-2; (decreased size) plcg1<hi3479Tg> ZDB-PUB-060503-2; (decreased size) plcg1<hi2335Tg/hi2335Tg> ZDB-PUB-040708-1
- plk1: (decreased size) plk1<hi1856Tg/hi1856Tg> ZDB-PUB-040708-1; (decreased amount) plk1<tju2/tju2> (TU) ZDB-PUB-190110-6; (decreased size) plk1<tju2/tju2> (TU) ZDB-PUB-190110-6; 2 more
- plk4: (decreased size) AB/TU + MO2-plk4 + MO3-plk4 ZDB-PUB-170214-276
- plxna1a: (developmental pigmentation decreased process quality) AB/TL + MO2-plxna1a ZDB-PUB-210601-8; (decreased diameter) AB/TL + MO2-plxna1a ZDB-PUB-210601-8
- plxna2: (decreased size) zc7Tg + MO1-plxna2 ZDB-PUB-171102-3; (decreased size) WT + MO1-plxna2 ZDB-PUB-140612-6; (decreased size) zf460Tg + MO1-plxna2 ZDB-PUB-170426-4
- pmela: (decreased size) pmela<ua5030/ua5030> (AB) ZDB-PUB-231015-60; (decreased size) pmela<th236a/th236a> ZDB-PUB-970210-16; (spherical) pmela<ua5022/ua5022> (AB) ZDB-PUB-181219-11; 12 more
- pno: (position) pno<jj386/jj386> (AB) ZDB-PUB-070629-12; (position) pno<jj354/jj354> (AB) ZDB-PUB-070629-12; (decreased size) pno<jj386/jj386> (AB) ZDB-PUB-070629-12; 1 more
- pnpla6: (decreased size) WT + MO1-pnpla6 ZDB-PUB-141207-1
- pnpo: (decreased size) AB + MO1-pnpo ZDB-PUB-191017-6
- poc1b: (movement quality) AB + MO3-poc1b ZDB-PUB-150719-2; (decreased size) AB/TU + MO1-poc1b ZDB-PUB-140722-9; (decreased size) AB/TU + MO2-poc1b ZDB-PUB-140722-9; 4 more
- pod: (decreased size) pod<m689> (AB) ZDB-PUB-060503-2; (decreased size) pod<m689/m689> (AB) ZDB-PUB-970210-22
- pogza: (decreased size) WT + MO1-pogza ZDB-PUB-151109-1
- pola1: (decreased size) pola1<hi1146Tg/hi1146Tg> ZDB-PUB-040708-1; (decreased size) pola1<hi1146Tg> ZDB-PUB-060503-2
- pold1: (decreased size) pold1<th5b/th5b> ZDB-PUB-970210-16; (decreased size) pold1<ty76/ty76> ZDB-PUB-060503-2; (quality) pold1<ta53c/ta53c> ZDB-PUB-060503-2; 12 more
- pole2: (decreased size) pole2<hi783Tg/hi783Tg> ZDB-PUB-040708-1
- polg: (decreased diameter) polg<muz120/muz120> (AB) ZDB-PUB-151101-7; (decreased diameter) polg<muz119/muz119> (AB) ZDB-PUB-151101-7; (decreased amount) polg<sa9574/sa9574> ZDB-PUB-210121-11
- polr1a: (decreased size) polr1a<hi3639Tg> ZDB-PUB-060503-2; (hypoplastic) polr1a<hi3639Tg/hi3639Tg> ZDB-PUB-180512-7; (shape) polr1a<hi3639Tg/hi3639Tg> ZDB-PUB-150429-13; 6 more
- polr1b: (decreased size) AB + MO1-polr1b ZDB-PUB-191029-1
- polr1c: (decreased size) polr1c<hi1124Tg/hi1124Tg> ZDB-PUB-040708-1; (decreased size) polr1c<hi1124Tg/hi1124Tg> ZDB-PUB-160725-1; (decreased size) polr1c<hi1883Tg> ZDB-PUB-060503-2; 3 more
- polr1d: (decreased size) polr1d<hi2393Tg/hi2393Tg> ZDB-PUB-040708-1; (decreased size) polr1d<hi2393Tg> ZDB-PUB-060503-2; (decreased size) polr1d<hi2393Tg/hi2393Tg> ZDB-PUB-160725-1
- polr1f (RNA polymerase I subunit F): (decreased size) polr1f<hi2573aTg/hi2573aTg> ZDB-PUB-040708-1; (decreased size) polr1f<hi2573aTg> ZDB-PUB-060503-2
- polr2d: (decreased size) polr2d<agu8/agu8> (AB) ZDB-PUB-200810-20
- polr2g: (decreased size) polr2g<hi3685Tg/hi3685Tg> ZDB-PUB-040708-1; (decreased size) polr2g<hi3685Tg/hi3685Tg> ZDB-PUB-080826-21; (decreased size) polr2g<hi3685Tg> ZDB-PUB-060503-2
- polr3f: (decreased size) polr3f<hi1942Tg/hi1942Tg> ZDB-PUB-040708-1; (decreased size) polr3f<hi1942Tg> ZDB-PUB-060503-2; (decreased size) polr3f<hi3290bTg> ZDB-PUB-060503-2
- pomgnt2: (hypoplastic) WT + MO1-pomgnt2 ZDB-PUB-120927-4; (aplastic) WT + MO1-pomgnt2 ZDB-PUB-120927-4
- popdc1: (decreased size) WT + MO1-popdc1 ZDB-PUB-140513-130; (decreased size) WT + MO2-popdc1 ZDB-PUB-140513-130
- ppa: (quality) ppa<kc16> ZDB-PUB-060503-2
- ppef2a: (decreased size) AB + MO1-ppef2a ZDB-PUB-200115-9
- ppef2b: (decreased size) AB + MO1-ppef2b ZDB-PUB-200115-9
- ppm1na: (decreased size) AB + MO1-ppm1na ZDB-PUB-200115-9
- ppox: (decreased size) ppo<cm21> ZDB-PUB-060503-2
- ppp1r10: (decreased size) ppp1r10<hi694Tg> ZDB-PUB-060503-2
- prdm16: (increased distribution) prdm16<co1006/co1006> ZDB-PUB-200212-13
- prdm5: (fused with eye) TU + MO1-prdm5 ZDB-PUB-090204-19; (position) TU + MO2-prdm5 ZDB-PUB-090204-19; (fused with eye) TU + MO1-prdm5 + MO2-prdm5 ZDB-PUB-090204-19; 1 more
- prim1: (morphology) prim1<rw255/rw255> (RW) ZDB-PUB-080306-9
- prkcbb: (decreased size) sd2Tg; y1Tg + MO1-prkcbb ZDB-PUB-050818-2
- prkci: (decreased size) prkci<hi3208Tg/hi3208Tg> ZDB-PUB-040708-1; (decreased size) prkci<hi3208Tg> ZDB-PUB-060503-2
- prlra: (decreased size) zf113Tg; zf44Tg + MO1-prlra ZDB-PUB-051214-22
- prmt1 (protein arginine methyltransferase 1): (decreased size) WT + MO1-prmt1 ZDB-PUB-110119-4
- prmt8b (protein arginine methyltransferase 8b): (decreased size) WT + MO2-prmt8b ZDB-PUB-130416-8; (decreased size) WT + MO2-prmt8b + MO5-tp53 ZDB-PUB-130416-8
- prnprs3: (malformed) WT + MO1-prnprs3 ZDB-PUB-090318-9; (malformed) WT + MO2-prnprs3 ZDB-PUB-090318-9; (apoptotic) WT + MO4-prnprs3 ZDB-PUB-101108-21
- prox1a: (edematous) prox1a<i278/i278> ZDB-PUB-191001-3
- prpf3: (decreased size) prpf3<hi2791Tg/hi2791Tg> ZDB-PUB-040708-1; (decreased size) prpf3<hi2791Tg> ZDB-PUB-060503-2; (decreased size) prpf3<hi2791Tg/hi2791Tg> (TL) ZDB-PUB-080622-3
- prpf31: (decreased amount) WT + MO1-prpf31 ZDB-PUB-101108-35; (decreased size) prpf31<hzu12/hzu12> ZDB-PUB-210123-13; (decreased size) WT + MO1-prpf31 ZDB-PUB-110803-38
- prpf4: (decreased size) prpf4<tsu243Tg/tsu243Tg> ZDB-PUB-180904-3; (increased amount) prpf4<tsu243Tg/tsu243Tg> ZDB-PUB-180904-3; (decreased size) prpf4<tsu5is/tsu5is> ZDB-PUB-180904-3; 1 more
- prps1a: (spatial pattern) prps1a<sd60/sd60> ZDB-PUB-200422-10; (decreased size) prps1a<sd60/sd60> ZDB-PUB-200422-10; (decreased size) prps1a<la015591Tg/la015591Tg> ZDB-PUB-160720-9; 4 more
- prps1b: (spatial pattern) prps1b<sd61/sd61> ZDB-PUB-200422-10
- prr7: (decreased size) WT + MO11-tp53 + MO1-prr7 ZDB-PUB-171019-21; (decreased size) WT + MO1-prr7 ZDB-PUB-171019-21
- prss56: (decreased volume) prss56<re11/re11> ZDB-PUB-220315-30
- psd2: (decreased size) WT + MO1-psd2 ZDB-PUB-151109-1
- psen1: (morphology) WT + MO6-psen1 ZDB-PUB-170618-5
- psmb1 (proteasome 20S subunit beta 1): (edematous) TU + CRISPR1-psmb1 + CRISPR2-psmb1 ZDB-PUB-200305-6; (decreased size) TU + CRISPR3-psmb1 ZDB-PUB-200305-6; (edematous) TU + CRISPR3-psmb1 ZDB-PUB-200305-6; 7 more
- psmc6: (decreased size) psmc6<hi3593Tg> ZDB-PUB-060503-2; (necrotic) psmc6<hi3593Tg/hi3593Tg> ZDB-PUB-040708-1; (decreased size) psmc6<hi3593Tg/hi3593Tg> ZDB-PUB-040708-1
- psmd2: (decreased amount) psmd2<tju3/tju3> (TU) ZDB-PUB-190110-6; (decreased size) psmd2<tju3/tju3> (TU) ZDB-PUB-190110-6
- ptch1: (decreased size) WT + CRISPR1-ptch1 ZDB-PUB-160220-2; (decreased size) WT + MO3-ptch1 ZDB-PUB-160220-2; (decreased size) WT + MO2-ptch1 ZDB-PUB-160220-2; 1 more
- ptch2: (morphology) ptch2<tc294z/tc294z> ZDB-PUB-181020-5; (mislocalised medially) AB + MO1-ptch2 ZDB-PUB-080519-2; (curved lateral) AB + MO1-ptch2 ZDB-PUB-080519-2; 3 more
- ptena: (decreased size) WT + MO1-ptena ZDB-PUB-050930-12
- ptenb: (neoplastic) ptenb<hu1435/hu1435> ZDB-PUB-070827-3
- ptpn11a: (edematous) ptpn11a<hu3459/hu3459> (TL) ZDB-PUB-140513-138; (increased distance eye) WT + MO2-ptpn11a ZDB-PUB-080102-1
- ptpn22: (decreased size) f1Tg + MO2-ptpn22 ZDB-PUB-221228-3
- ptpn6: (decreased size) WT + MO1-ptpn6 ZDB-PUB-130131-13; (damaged) WT + MO1-ptpn6 ZDB-PUB-130131-13
- ptpra: (decreased size) WT + MO2-ptpra ZDB-PUB-020219-14
- ptpro: (decreased size) AB + MO2-ptpro ZDB-PUB-130211-5
- ptprt: (decreased size) f1Tg + MO2-ptprt ZDB-PUB-221228-3
- ptw: (quality) ptw<m481> (AB) ZDB-PUB-060503-2
- pum3: (decreased size) WT + MO1-pum3 ZDB-PUB-090330-9
- puo: (decreased size) puo<cm22> ZDB-PUB-060503-2
- pwp2h: (decreased size) pwp2h<s450/s450>; s854Tg ZDB-PUB-130308-3; (decreased size) pwp2h<s927/s927> ZDB-PUB-130308-3; (decreased size) pwp2h<s450/s450>; pwp2h<s927/s927> ZDB-PUB-130308-3
- pxdn: (decreased size) EKW + MO1-pxdn ZDB-PUB-140213-16
- pyr: (decreased size) pyr<m124/m124> (AB) ZDB-PUB-970210-22; (decreased size) pyr<m124> (AB) ZDB-PUB-060503-2
- qars1: (decreased size) qars1<hi2216Tg/hi2216Tg> ZDB-PUB-040708-1; (decreased size) qars1<hi2216Tg> ZDB-PUB-060503-2; (apoptotic process increased process quality) qars1<hi2216Tg/hi2216Tg> ZDB-PUB-140513-303; 1 more
- qdpra: (decreased pigmentation) AB + MO1-qdpra ZDB-PUB-190418-19
- qdprb.1: (decreased size) knu3Tg + MO1-qdprb.1 ZDB-PUB-190418-19; (cell population proliferation increased process quality) knu3Tg + MO1-qdprb.1 ZDB-PUB-190418-19; (absent) AB + MO1-qdprb.1 ZDB-PUB-190418-19; 1 more
- qtman (queuosine-tRNA mannosyltransferase): (decreased size) AB + MO1-gtdc1 ZDB-PUB-170404-16
- rab11a (RAB11a, member RAS oncogene family): (decreased size) WT + MO1-rab11a + MO2-rab11a ZDB-PUB-090429-4
- rab11fip4a: (decreased size) WT + MO1-rab11fip4a ZDB-PUB-060210-4
- rab18a (RAB18A, member RAS oncogene family): (decreased size) WT + MO1-rab18a ZDB-PUB-110512-8; (decreased size) WT + MO2-rab18a ZDB-PUB-110512-8
- rab18b: (decreased size) WT + MO2-rab18b ZDB-PUB-110512-8; (deformed) WT + MO2-rab18b ZDB-PUB-110512-8
- rab28: (retinoid decreased amount) rab28<ucd7/ucd7> (TU) ZDB-PUB-220427-9; (all-trans-retinyl palmitate decreased amount) rab28<ucd7/ucd7> (TU) ZDB-PUB-220427-9; (11-cis-retinal decreased amount) rab28<ucd7/ucd7> (TU) ZDB-PUB-220427-9; 4 more
- rab5c: (decreased size) WT + MO2-rab5c + MO3-rab5c ZDB-PUB-090429-4
- rac3b: (decreased area) rac3b<upo350/upo350> ZDB-PUB-180404-3
- rad21a: (decreased size) WT + MO2-rad21a ZDB-PUB-141108-5; (decreased size) rad21a<hi2529Tg/hi2529Tg> ZDB-PUB-040708-1; (decreased size) rad21a<hi2529Tg> ZDB-PUB-141108-5
- rad51: (decreased size) rad51<sa23805/sa23805> ZDB-PUB-170518-5
- rae1: (decreased size) rae1<sa2291/sa2291> (TL) ZDB-PUB-120207-1; (decreased size) rae1<hi1951Tg/hi1951Tg> ZDB-PUB-040708-1; (decreased size) rae1<hi1951Tg> ZDB-PUB-060503-2
- ralbb: (decreased size) WT + MO1-ralbb + MO2-ralbb ZDB-PUB-090429-4
- ran: (decreased distribution) AB + MO1-ran ZDB-PUB-160213-19; (decreased size) ran<tju4/tju4> (TU) ZDB-PUB-190110-6; (cell population proliferation decreased occurrence) AB + MO1-ran ZDB-PUB-160213-19; 4 more
- rap1b: (position) WT + MO1-rap1b ZDB-PUB-070310-7; (fused with eye) WT + MO1-rap1b ZDB-PUB-070310-7; (decreased amount) WT + MO1-rap1b ZDB-PUB-070310-7
- rapgef1a: (decreased distance eye) ml2Tg + MO2-rapgef1a ZDB-PUB-210410-8; (decreased distance eye) ml2Tg + MO1-rapgef1a ZDB-PUB-210410-8
- rarga: (decreased size) WT + MO3-rarga ZDB-PUB-191212-12; (decreased size) WT + MO1-rarga + MO3-rarga ZDB-PUB-191212-12; (decreased size) WT + MO1-rarga ZDB-PUB-191212-12
- rax: (absent) rx3<s399/s399> ZDB-PUB-030902-12; (aplastic) rx3<s399/s399> ZDB-PUB-070711-25; (quality) rx3<w29/w29> (AB) ZDB-PUB-060503-2; 4 more
- rbbp4 (retinoblastoma binding protein 4): (decreased size) rbbp4<is60/is60> ZDB-PUB-220311-14; (decreased size) rbbp4<is60/is60> ZDB-PUB-180622-18
- rbm24a: (decreased size) WT + CRISPR2-rbm24a + CRISPR3-rbm24a ZDB-PUB-191212-11; (decreased size) WT + MO6-rbm24a ZDB-PUB-191212-11; (decreased size) WT + MO6-rbm24a ZDB-PUB-210128-1; 4 more
- rbm24b: (decreased size) WT + MO1-rbm24b ZDB-PUB-140830-3
- rbm42: (decreased size) rbm42<hi2735aTg/hi2735aTg> ZDB-PUB-040708-1; (decreased size) rbm42<hi2735aTg> ZDB-PUB-060503-2
- rbp1.2: (increased amount) rbp1.2<rr1/rr1> ZDB-PUB-201201-3
- rbp4l: (decreased size) WT + MO1-rbp4l ZDB-PUB-090921-8; (decreased size) WT + MO2-rbp4l ZDB-PUB-090921-8
- rcbtb1: (vasculature development disrupted) y1Tg + CRISPR2-rcbtb1 ZDB-PUB-160226-13; (vasculature development disrupted) y1Tg + CRISPR1-rcbtb1 ZDB-PUB-160226-13
- rcl1: (decreased size) rcl1<hi2452Tg/hi2452Tg> (AB) ZDB-PUB-210522-5; (decreased size) rcl1<hi2452Tg/hi2452Tg> ZDB-PUB-040708-1; (decreased size) rcl1<hi2452Tg> ZDB-PUB-060503-2; 1 more
- rde: (quality) rde<a5> (AB) ZDB-PUB-060503-2
- rdy: (decreased size) rdy<m267/m267> (AB) ZDB-PUB-970210-22; (quality) rdy<m529> (AB) ZDB-PUB-060503-2; (decreased size) rdy<m267> (AB) ZDB-PUB-060503-2
- rec: (decreased size) rec<te356a/te356a> ZDB-PUB-970210-19
- rel: (decreased size) AB + MO3-rel + MO4-tp53 ZDB-PUB-161007-22
- rerea (arginine-glutamic acid dipeptide (RE) repeats a): (decreased size) rerea<tb210/tb210> ZDB-PUB-970210-16; (quality) rerea<tb210/tb210> ZDB-PUB-060503-2; (decreased size) rerea<tw220c/tw220c> ZDB-PUB-970210-29; 2 more
- rfc2: (decreased size) rfc2<ck179a/ck179a> ZDB-PUB-241008-4
- rfc4: (decreased size) rfc4<hi2877aTg> ZDB-PUB-060503-2; (decreased size) rfc4<hi2877aTg/hi2877aTg> ZDB-PUB-040708-1
- rfc5: (decreased size) rfc5<hi1887Tg/hi1887Tg> ZDB-PUB-040708-1; (decreased size) rfc5<ck171a/ck171a> ZDB-PUB-241008-4; (decreased size) rfc5<hi1887Tg> ZDB-PUB-060503-2
- rgma: (decreased size) AB + CRISPR1-rgma + CRISPR2-rgma ZDB-PUB-190811-5; (decreased size) AB + MO2-rgma ZDB-PUB-190811-5; (decreased size) AB + MO1-rgma ZDB-PUB-190811-5
- ric8b: (decreased size) ric8b<hi2039aTg/hi2039aTg> ZDB-PUB-040708-1; (decreased size) ric8b<hi2039aTg> ZDB-PUB-060503-2
- rlbp1a: (decreased amount) rlbp1a<zh8/zh8> ZDB-PUB-211022-43
- rlbp1b: (decreased amount) rlbp1b<zh9/zh9> ZDB-PUB-211022-43; (absent) rlbp1b<ucd14/ucd14> ZDB-PUB-200403-235
- rmrp: (increased amount) rmrp<zf3563/zf3563> ZDB-PUB-190627-12; (decreased size) rmrp<zf3563/zf3563> ZDB-PUB-190627-12
- rnf113a: (decreased size) rnf113a<hi3013Tg/hi3013Tg> ZDB-PUB-040708-1; (decreased size) rnf113a<hi3013Tg> ZDB-PUB-060503-2
- rnf152: (decreased diameter) WT + MO1-rnf152 ZDB-PUB-171226-2; (decreased amount) WT + MO1-rnf152 ZDB-PUB-171226-2; (decreased size) WT + MO1-rnf152 ZDB-PUB-171226-2
- rnf170: (decreased size) WT + MO3-rnf170 ZDB-PUB-191023-7; (decreased size) WT + MO4-rnf170 ZDB-PUB-191023-7; (decreased size) WT + MO2-rnf170 ZDB-PUB-191023-7
- rnf2 (ring finger protein 2): (decreased size) rnf2<ihb808/ihb808> (AB) ZDB-PUB-211116-10; (decreased size) rnf2<ihb806/ihb806> (AB) ZDB-PUB-211116-10; (decreased distribution) rnf2<ihb806/ihb806> (AB) ZDB-PUB-220921-1
- rnf216: (decreased size) WT + MO1-rnf216 ZDB-PUB-130610-12
- rngtt: (decreased size) rngtt<hi3112bTg> ZDB-PUB-060503-2; (decreased size) rngtt<hi3112bTg/hi3112bTg> ZDB-PUB-040708-1
- rnpc3: (decreased size) rnpc3<s846/s846> ZDB-PUB-140429-11
- roh: (decreased size) roh<m193/m193> (AB) ZDB-PUB-970210-31
- ror2: (decreased size) WT + MO3-ror2 ZDB-PUB-140904-5
- rou: (decreased size) rou<p251/p251> (AB/TU) ZDB-PUB-120404-16
- rp1l1a: (decreased size) WT + CRISPR1-rp1l1a ZDB-PUB-160401-9; (decreased size) WT + MO1-rp1l1a ZDB-PUB-160401-9
- rp2: (decreased amount) rp2<hzu2/hzu2> ZDB-PUB-170218-8; (decreased amount) rp2<hzu1/hzu1> ZDB-PUB-170218-8; (decreased size) AB + MO4-rp2 ZDB-PUB-110207-17; 5 more

Identifier: ZFA:0000107
Synonyms: eyes
Parent terms: is a anatomical entity; is a cavitated compound organ; part of head; part of visual system
Child terms with annotated genes: pupil (20); corneal primordium (1); optic furrow (12); sclera (3); anterior segment eye (592); posterior segment eye (808)
